cell adhesion involved in sprouting angiogenesis
Rattus norvegicus, Gene Ontology annotations

The attachment of a cell, either to another cell or to an underlying substrate such as the extracellular matrix, via cell adhesion molecules that contributes to the formation of a blood vessel network.

Identifier: GO:0120078
Synonyms: cell adhesion involved in blood vessel anastomosis
Parent terms: is a cell adhesion; part of angiogenic sprout fusion
Aspect: biological process
Evidence codes: ISO sequence orthology

Genes annotated directly (1):
- Rtn4 (reticulon 4): involved in, ISO
